# low-density lipoprotein particle receptor binding

Organism: Homo sapiens
Source: Harmonizome dataset GO Molecular Function Annotations 2025
Set type: molecular function
Association: gene-molecular function associations from curated gene annotations
Measurement: association by literature curation

Interacting selectively and non-covalently with a low-density lipoprotein receptor. (Gene Ontology, GO_0050750)

Genes (25):
APOE, CLU, APOA5, APOB, PCSK9, AP2M1, SYT1, PICALM, APBB1, APBB3, LDLRAP1, CSRP1, AP2A1, CLTC, LANCL1, HSP90B1, DNAJA1, MESD, SNX17, ANKRA2, DKK1, SACS, LRPAP1, HSPG2, APP

Link: http://amigo.geneontology.org/amigo/term/GO:0050750
